# Sepsis-Associated Encephalopathy

Organism: Homo sapiens
Source: Rat Genome Database disease ontology annotations
Evidence codes: IEP expression pattern; ISO sequence orthology

Acute neurological dysfunction during severe SEPSIS in the absence of direct brain infection characterized by systemic inflammation and BLOOD BRAIN BARRIER perturbation.

Genes annotated directly (8):
- AIF1 (allograft inflammatory factor 1): ISO PMID:31622656
- AQP4 (aquaporin 4): ISO PMID:31622656
- GFAP (glial fibrillary acidic protein): ISO PMID:31622656
- JAK2 (Janus kinase 2): treatment, ISO PMID:23236988
- NEFH (neurofilament heavy chain): severity, IEP PMID:30677080
- NEFL (neurofilament light chain): disease progression, IEP PMID:30677080
- PTGS2 (prostaglandin-endoperoxide synthase 2): ISO PMID:31622656
- STAT3 (signal transducer and activator of transcription 3): treatment, ISO PMID:23236988

Identifier: DOID:9007842
Synonyms: Sepsis Associated Delirium; Sepsis Associated Deliriums; Sepsis Associated Encephalopathies
Parent terms: is a brain disease
